Organism: Candida dubliniensis CD36
Source: Gene Ontology annotations
Aspect: biological process
Evidence codes: IEA electronic annotation

Genes annotated directly (1):
- CD36_05400 (60S ribosomal protein uL30): acts upstream of or within, IEA

GO term: maturation of LSU-rRNA from tricistronic rRNA transcript (SSU-rRNA, 5.8S rRNA, LSU-rRNA)
Any process involved in the maturation of a precursor Large SubUnit (LSU) ribosomal RNA (rRNA) molecule into a mature LSU-rRNA molecule from the pre-rRNA molecule originally produced as a tricistronic rRNA transcript that contains the Small Subunit (SSU) rRNA, 5.8S rRNA, and Large Subunit (LSU) in that order from 5' to 3' along the primary transcript.
Identifier: GO:0000463
Parent terms: is a maturation of LSU-rRNA
